Transcription factor: RXRB (retinoid X receptor beta)
Species: Homo sapiens
Database: ChEA3 tissue library, innate immunity
Content: genes co-expressed with the factor in samples of this tissue

Co-expressed genes (300):
BET1L, TEPSIN, EML3, TMEM250, RING1, UBE2Q1, CHPF2, MEPCE, ANAPC2, IKBKB, DCAF15, CERS2, PPP6R1, INO80E, ZBTB22, PPP1R12C, PIP4P1, PYCR2, ACIN1, FMNL1, RAB1B, WASH2P, NELFB, TMEM259, GGA3,
ATF6B, PCNX3, GLI4, DNM2, ARHGAP30, PNPLA2, DENND4B, MOGS, SMG5, AHRR, SMARCD2, GMIP, SRF, METTL17, TFE3, APH1A, PLCB3, WBP2, CLCN7, MAP3K11, ERMAP, LEMD2, SH3BP1, ESRRA, BAG6,
TOR4A, TRAPPC14, RGL2, SPI1, STAT6, TYK2, TMEM203, METTL25B, VASP, TJAP1, EXOC3, GNA15, MAF1, GPSM3, RP11-2C24.9, INPPL1, ORAI3, ARRDC2, HDAC10, FERMT3, EDC4, VPS37C, GGA1, ZDHHC5, ARRB2,
USP20, SLC4A2, ZNF646, EME2, CNOT11, KIAA2013, LTAP1, CRTC2, LRCH4, CC2D1B, TPRG1L, TNFRSF1A, GNB2, EMC10, TMEM214, TRPC4AP, WAS, PACSIN2, KLF16, RANBP3, DHX16, TATDN2, CTDSP1, WWP2, RAB5C,
TSC22D4, BAX, GANAB, E2F4, RNPEP, STK10, C8orf58, APBB1IP, APOBR, CLK2, CSNK1G2, UPF1, MAP1S, PRCC, TADA3, GRK2, ITGA5, SEPHS2, CSF1R, WIPI2, MYO1F, USP19, ATP13A1, GAS2L1, FADD,
SZRD1, GAK, CD81, ZXDC, PLD2, SH2B1, NAA60, SUMO3, IKBKG, SUN2, ZBTB7B, ARPC4, RNPEPL1, C15orf62, RALY, TAF6L, MMP14, PLXNB2, SLC39A13, TBC1D25, C11orf68, HPS1, CAPNS1, IPO13, WDTC1,
RIC8A, BTBD6, FBXL6, FCHSD1, PDE4A, TPD52L2, HSF1, CTDNEP1, MYO9B, DUS1L, FHIP2B, ABCC3, TTC7A, MAN2B1, SLC10A3, KCNAB2, KDM8, CDC42SE1, EHBP1L1, DLST, HPS6, TMEM127, SSR2, STXBP2, ZNF710,
ARHGEF2, ARAP1, OPLAH, ILRUN, DAP, CFL1, NIBAN2, CORO1B, SLC8B1, DUSP8P5, C6orf47, WDR37, HMGXB3, PLEKHM1, MAP2K7, PGAP6, SIRT6, PRKCD, ENTR1, CLPTM1L, ATOSB, YY1AP1, SLC39A1, CAMTA2, CENPBD1P,
GBGT1, TNK2, VPS11, ABHD17A, BAHD1, COQ8A, CALHM2, RP13-104F24.3, C2CD2L, ZFYVE19, TRPM2, AC012358.4, PLIN3, OTUD5, USF2, MAFB, DNAJB12, EFHD2, PPP1R35, ARHGEF1, KAT8, CCDC22, GNAI2, ZNF707, PRR13,
CDIPT, TEX261, CHTF8, ULK3, GNA12, SCAF1, HCLS1, NR1H2, PLOD3, ZACN, MYPOP, SHC1, LMF2, DNAJC30, WBP1L, SNX1, NPLOC4, ZNF384, SLC26A6, ABTB1, CMTM3, TPRN, ZNF513, PLEKHM2, TPCN1,
SCAMP2, ATG4D, WDR81, SKIC2, EIF3D, TESK1, ZSWIM8, SIRPA, IFNGR2, SLC43A2, ZNF787, SART1, RAB35, ZNF768, NACC1, GET3, SIRT7, MED25, ZBTB45, IFFO1, ISG20L2, DNAJC5, GRINA, RP11-468E2.1, IRF2BP1,
WDR33, PHETA1, PDE1B, BBS12, STARD3, PHRF1, CLASRP, ZNF865, FOXO4, TMUB1, CHKB, AP3D1, PLEKHO2, LBHD1, RXRA, PIK3R5, CPNE2, SEC16A, PHC2, C8orf82, ZNF335, CAPZB, CACNA2D4, LRP10, DOK1
